Factor: lin-54 (CRC domain-containing protein;Protein lin-54) (part 2 of 2)
Species: Caenorhabditis elegans
Database: GTRD 18.06
Method: at least one ChIP-seq meta-cluster of the factor in the promoter, -1000 to +100 bp from the transcription start site

Bound genes, continued:
trap-3, tag-342, hasp-1, F08G2.16, 21ur-8401, taf-11.3, T01B7.5, thoc-3, gex-4, Y4C6B.99, misc-1, K05C4.2, rpl-23, col-101, Y53F4B.44, cogc-6, dcn-1, cct-3, Y48E1C.1, H35B03.2, fan-1, C18E9.5, ppm-1.A, rps-15, 21ur-12202,
mrps-18B, str-90, piit-1, B0250.5, npp-5, rpl-28, H30A04.8, 21ur-15055, F42C5.4, C24H11.13, swp-1, gck-1, tmed-4, atg-18, slc-25A32, copa-1, mtss-1, C16H3.t1, Y69A2AR.42, cyc-2.1, glit-1, K11D9.7, Y81G3A.1, C13B4.1, hinf-1,
rtfo-1, clec-164, hop-1, W04C9.6, dnj-22, aip-1, F39B2.3, aagr-3, Y53G8AR.8, skpt-1, sqv-2, gcsh-2, ZK1236.5, C27F2.7, taf-12, lid-1, 21ur-13660, F54C4.4, C53A5.18, egli-1, hcp-3, F12F6.11, 21ur-12364, tin-9.1, Y54G9A.5,
rocf-1, cyp-31A3, C34E10.10, 21ur-4143, Y65B4BL.3, eftu-2, Y82E9BR.t1, dlc-1, F57C9.4, Y71F9AL.1, air-1, penr-1, jtr-1, cel-1, ant-1.1, 21ur-4225, rfc-1, atg-16.2, ufbp-1, Y39G8B.1, nasp-1, orc-5, emc-6, ZK1321.4, morc-1,
vha-14, 21ur-12712, tofu-7, spe-41, vps-4, rbm-3.2, his-3, rpt-4, unc-116, cnep-1, Y7A9D.65, islo-1, kbp-1, F14B4.t1, T26E3.4, aldo-2, pot-1, F38A1.8, sod-2, bud-31, T25B9.8, M163.19, E01B7.2, F39G3.3, T07D10.8,
rpl-18A, C05H8.3, sqv-3, Y75B8A.49, K08F11.7, F54D12.18, F02C12.3, rsl-24D1, Y45G12B.2, C08D8.6, T06G6.13, fib-1, pbs-3, spg-7, rpl-11.2, uad-2, rpn-1, spcs-2, brc-1, R04E5.t6, cnc-1, W09G3.8, Y37D8A.28, lias-1, rpl-21,
nstp-10, ldp-1, K07A1.13, C06A6.2, pig-1, jmjd-1.2, rps-27, R12C12.8, W02F12.1, mcm-2, 21ur-12198, ung-1, ZK265.10, R07E5.16, Y39A3CL.3, C03H5.6, natc-1, Y75B12B.16, Y14H12B.2, Y17D7B.7, tofu-6, 21ur-13808, F36D3.1, B0462.1, Y94H6A.3,
fbxa-218, fbxa-24, cpg-2, oef-1, mex-5, C39F7.5, C33A12.3, prp-9, chin-1, tipn-1, rpl-34, Y66D12A.16, 21ur-8216, dhc-1, agt-2, ZK822.t1, R04D3.t3, set-4, eif-2Bgamma, maph-1.2, F09E5.9, C01G12.12, natb-1, F55D12.5, cyn-12,
Y43F8C.22, mrg-1, D1046.2, linc-8, F37A4.2, ubxn-1, eif-4A3, T22C1.12, 21ur-6098, 21ur-13979, mzt-1, linc-2, T05H10.1, pas-7, Y38E10A.22, gly-9, Y38E10A.30, smo-1, D1081.4, epc-1, unc-101, eelo-2, taf-6.1, mrpl-44, odr-4,
kbp-5, F10E9.7, R107.5, toe-2, ckb-4, str-225, cert-1, orc-1, sdz-35, pptr-2, F56A8.3, intk-1, elo-2, C01G8.10, F19F10.11, ned-8, glr-6, R12E2.18, Y14H12B.1, fbxa-145, hrpr-1, 21ur-477, Y55F3BR.15, Y73B3A.23, bag-1,
dnc-2, F47D2.12, K10B3.5, rpl-39, C18A11.13, F53F8.5, W09D6.1, 21ur-9750, mis-12, W08G11.6, mrps-6, F53G12.12, ccdc-47, picd-1, usp-48, Y116F11B.13, W05F2.3, sup-6, W03F9.2, ngat-1, strm-1, ceh-38, K11H12.8, rsr-2, F41D9.10,
mir-52, map-1, 21ur-6126, W04C9.2, F33G12.t1, F12F6.14, linc-143, swsn-6, F32A11.1, eri-12, T14G11.1, Y73E7A.1, imb-3, ipla-6, hpo-12, M02D8.3, W02H5.11, ZC13.1, 21ur-7825, Y54G11A.14, C44B12.6, 21ur-12499, ceh-83, F15D3.t1, Y44E3A.1,
cox-10, F13H10.11, F59C6.19, hyls-1, cash-1, F09G2.14, nprt-1, zipt-9, M142.5, rbx-1, tag-322, Y76A2B.8, ran-5, prcc-1, rpn-5, usp28, F30F8.5, F44E7.13, lin-13, D1007.22, F26F4.8, snrp-27, C50E3.5, act-2, atg-4.1,
bath-41, 21ur-14951, dhod-1, C56A3.5, cec-8, rpl-36A, Y57A10A.13, M01E5.4, F52E10.8, sel-1, C52E4.7, hxk-3, pid-3, F56H11.11, C14B9.11, timm-17B.1, Y97E10AM.3, C06A5.2, F54G2.2, dhs-13, mdt-22, C35E7.4, F59A7.8, psf-2, sna-2,
atx-2, atad-3, W05B2.8, tftc-5, cuc-1, Y11D7A.10, 21ur-6308, JC8.7, F30H5.4, npp-22, C49F5.6, srdf-3, lelo-1, bath-5, rbc-2, F58G1.2, cri-3, hmgs-1, ska-1, F58A4.2, rpl-31, let-858, clh-5, F26A1.1, ubc-7,
atg-3, btf-1, rbm-42, ubc-3, F54C9.16, mcm-7, sco-1, snpc-4, gst-27, set-17, F30F8.1, supr-1, F42H10.6, rha-2, pals-27, nst-1, rpn-7, C34B7.1, F25B4.7, 21ur-12753, 21ur-13268, uba-1, C51F7.3, T24H7.6, Y59A8B.12,
F35G2.3, bli-6, F32D1.7, xpb-1, clec-87, ceh-62, C47G2.3, C31E10.6, mask-1, npp-19, Y39B6A.49, Y45G5AM.7, nog-1, rpl-32, 21ur-2674, snap-1, T23F1.t2, his-31, D1065.6, lgg-3, hsp-16.2, prp-8, mpst-1, T19C3.4, Y17G9B.5,
mrrf-1, Y50D4C.6, F13B12.1, kbrl-1, hcf-1, C10C6.8, rps-6, dap-1, T10B10.t1, rfc-4, ave-1, T05A6.9, rnp-8, asb-2, rad-23, idh-1, 21ur-2239, ZC123.1, rpn-2, 21ur-6749, lin-46, tbx-8, R02F2.7, cpr-9, W03G1.5,
usip-1, R11D1.2, pbs-7, 21ur-1261, fkb-6, 21ur-14295, cor-1, eelo-1, F02E9.3, mix-1, mans-1, asg-2, rbm-25, sec-5, istr-1, Y65B4BL.7, ran-4, Y92H12BR.3, sluh-7, tag-296, mcm-6, Y17D7B.10, rpl-35A, larp-5, cyp-31A1,
nonu-1, H41C03.3, dpy-30, clu-1, Y22D7AL.17, kle-2, gna-1, hum-2, acs-1, ugt-12, nol-53, chaf-2, 21ur-12756, T24D1.6, K09H9.5, Y47H9C.8, 21ur-1982, spin-4, Y106G6G.2, ubq-2, C15C6.t1, Y39E4B.5, cbp-1, B0524.6, Y43B11AR.7,
F40F12.9, pdr-1, K09G1.1, 21ur-9200, Y79H2A.4, mir-4936, mrpl-2, T10B9.12, T12G3.10, Y92H12BM.1, Y67A10A.14, F32B6.14, Y38F2AL.6, F40B5.2, nasp-2, H27M09.5, Y18H1A.8, cisd-3.2, C37H5.5, hsp-110, ppgn-1, aps-1, epg-4, 21ur-6862, rpac-19,
F48A11.4, K07C5.11, mtrf-1L, ztf-17, R151.12, nuo-1, Y46G5A.6, F22E5.9, F40H6.2, snu-66, lst-5, 21ur-1645, rpt-6, trm-1, R186.3, 21ur-13462, F13H8.2, Y71A12B.30, fbf-1, rei-1, eif-3.I, Y75B8A.19, E02C12.12, M02F4.t1, nspc-17,
zipt-1, Y47D3A.14, Y113G7C.2, dnj-15, Y67H2A.7, C45B11.8, set-9, C05C10.5, hip-1, rrp-1, cyb-1, C39E9.12, F39B2.13, rer-1, tag-266, lsm-5, vnut-1, hgap-2, luc-7L3, 21ur-14724, cdk-11.2, prp-6, com-1, mrpl-20, lrpr-1,
F26D11.12, mtg-1, Y40H7A.t2, F09E5.18, eaf-1, spig-1, Y49F6B.9, Y41D4A.4, C50C3.16, T15B12.t1, B0361.11, uaf-2, Y50D4A.5, H09I01.4, 21ur-3716, sod-1, let-504, C56C10.14, F46C5.9, coa-5, M70.5, Y39E4B.10, C04F5.9, 21ur-2137, T19C4.12,
21ur-12119, sur-7, him-14, rps-15A, C43G2.t1, aqp-10, trpl-2, dhs-2, anr-58, nrd-1, 21ur-6488, ufd-2, 21ur-7521, algn-13, sas-4, F26A3.7, C29A12.9, lnp-1, F22G12.4, Y60A3A.8, F12F6.13, mel-46, 21ur-13468, Y57G11C.1141, dnj-27,
rde-2, ubxn-2, spat-2, ncbp-1, rme-2, B0035.15, sdc-3, isw-1, 21ur-13866, zyg-1, pqn-80, W04E12.9, ZK678.t1, Y54F10BM.20, T28A8.6, 21ur-3745, nyn-2, F53H2.4, col-38, F44E5.4, snt-2, mir-353, F53E10.6, sam-4, lem-4,
ced-5, fbxa-26, pygo-1, Y54G9A.12, C56A3.4, ints-9, ama-1, gpap-1, acs-13, F09E5.10, F09E5.11, cav-1, 21ur-9409, swd-2.2, rpl-19, 21ur-2558, hrpa-1, ehbp-1, let-630, Y48G8AL.18, mnat-1, clec-71, gpa-9, erl-1, Y65A5A.26,
F36H9.4, F54D10.5, cnc-5, men-1, F48C1.6, 21ur-13226, lin-36, Y52B11A.19, atg-9, R03H10.6, Y55F3BR.t1, ecps-1, rab-8, Y17D7C.1, Y39E4B.6, F56B3.3, mbd-2, metr-1, D2021.5, sig-7, 21ur-11529, pbs-1, trr-1, rad-8, 21ur-11180,
Y49E10.36, trxr-1, Y41E3.8, dnj-7, rpl-41.1, W04A8.2, pir-2, emb-4, C03H5.5, denn-4, ifet-1, prel-1, prp-17, ubxn-3, Y37D8A.2, npp-8, nud-1, Y87G2A.1, nkcc-1, dhs-11, rab-30, hpo-32, ZC581.14, eif-2Bbeta, linc-118,
lsm-3, cdc-48.1, LLC1.120, T23B3.1, Y37E11AL.3, Y54G2A.28, tcer-1, set-25, rheb-1, rbm-5, K06H7.7, try-5, mrps-10, orc-3, gpa-1, F52D10.12, arx-6, F30F8.10, csn-1, C30H6.9, ril-2, K10D6.17, rps-3A, F52B11.5, F40H6.6,
F29D10.7, clec-104, fubl-1, T27F7.8, Y104H12D.2, F02E9.1, W03F9.1, vacl-14, rpl-13, H13N06.9, C42C1.12, vps-35, Y105E8A.2, Y37E3.20, mex-1, gss-1, gcna-1, act-4, F38A5.2, 21ur-9818, snr-7, mei-1, 21ur-9266, gkow-1, ttb-1,
rsp-3, atl-1, K10H10.11, epg-7, F59B1.8, K06A5.2, B0228.7, hrpf-1, rps-21, lep-2, npp-3, cul-5, rgs-5, clpp-1, prp-19, sftb-2, ZK973.8, arp-1, cyk-4, nhr-184, rrsr-1, skr-16, fbxl-3, mans-2, C33G3.12,
ZK1248.19, Y43F4B.10, zwl-1, Y108G3AL.8, H24G06.2, fbxa-43, C14B9.15, lcmt-1, 21ur-4976, Y44A6C.1, ctns-1, F10D11.2, yju-2, Y69A2AR.18, F43H9.3, F54H5.10, ddi-1, H35N09.2, elpc-2, rpl-23A.2, T27E9.2, epg-5, W10C8.8, F22E5.21, C02B10.4,
F13H10.8, hil-2, sld-2, ace-4, pir-1, pfd-1, pri-2, him-10, E02D9.1, Y37B11A.8, klp-15, ceh-76, 21ur-8833, bir-1, smc-4, C02F5.10, F37B12.3, unc-69, F45E12.5, Y71F9B.6, mrpl-39, Y110A2AR.1, sams-3, T19H12.2, F01D5.12,
aps-3, F11H8.8, crn-1, spig-16, C44B7.15, Y105E8A.20, dhs-3, F33C8.9, vps-25, cyb-3, 21ur-2845, T24G10.2, taf-3, rbpl-1, C18F10.7, Y52B11A.3, T19C4.t1, enee-1, Y38H6A.10, cyn-8, F22D6.14, ZK370.10, cpf-2, rpc-1, D2023.3,
T12E12.44, F26D11.13, T10B10.14, cwc-15, cept-2, sym-3, ZC434.4, Y45G5AM.4, ncx-6, dnc-3, pri-1, xpo-1, K04G2.7, C32B5.15, rsp-8, spig-18, R02F2.1, mir-250, K02F3.2, ehs-1, 21ur-14797, cwf-19L2, dld-1, npp-25, Y39A1A.21,
inx-7, 21ur-8653, Y49F6B.8, rpa-2, Y82E9BR.30, C05C10.7, hsf-2, Y53G8AR.6, pab-1, tram-1, T24B8.10, ZK1320.9, nduf-2.2, rps-26, Y41C4A.30, 21ur-9362, srpa-72, mbf-1, T27A3.9, nola-3, let-716, dnj-19, mir-5549, mrpl-55, frl-1,
F54H12.9, nhr-142, ceh-89, adah-1, nduf-9, 21ur-6739, cope-1, cpb-3, htz-1, cye-1, attf-6, sas-1, K03B8.t1, attf-3, clsp-1, nspg-3, Y23H5B.10, mir-354, F23H11.2, F13A7.14, Y50D4C.5, Y116A8C.9, F33H2.2, bckd-1A, F12A10.8,
cisd-3.1, C26D10.3, trcs-1, rnr-2, gclm-1, rib-2, ZK994.t2, ZC434.8, 21ur-13227, txdc-9, fnta-1, Y39A3CL.4, Y48A6C.6, C47E8.15, 21ur-15207, F56C11.3, W02G9.t1, F13D12.5, F43G6.3, T23G5.3, 21ur-12960, hira-1, tsen-34, rpl-35, pck-2,
rbbp-5, arx-2, F45F2.10, M117.3, such-1, car-1, figl-1, K11H12.12, T16G1.18, Y4C6B.1, mfsd-13.1, pqn-20, eif-2gamma, C03H5.3, Y39G10AR.9, tag-340, lsm-1, F57C2.5, Y75B8A.34, R07B7.2, gap-3, cah-1, F49A5.10, 21ur-9904, fmo-5,
Y41E3.459, tos-1, F15G9.8, syx-5, C16A11.2, tomm-40, polh-1, xnp-1, C24H10.4, Y54G2A.45, Y87G2A.16, Y38A10A.10, mir-4934, Y76B12C.3, C01F6.14, F45B8.9, F26F2.7, rbm-12, sel-10, riok-2, 21ur-13274, lit-1, T08G11.9, unc-73, F44E2.8,
catp-6, rga-3, Y39G10AR.24, ubl-5, 21ur-8889, hst-1, cars-2, W01C9.6, erm-1, Y54G9A.7, Y65A5A.t2, plp-2, pas-5, mdt-18, rbm-28, R53.9, ddx-23, F44E2.9, snrp-3, ndua-1, K07A1.10, Y54F10AL.1, mat-1, R11H6.5, fbxb-88,
fbxc-54, 21ur-1998, F10E9.11, R166.11, coa-3, nduv-3, apc-2, R08D7.4, klp-12, ccch-3, F23F1.5, Y105E8B.7, chil-24, gsr-1, T24B8.12, isp-1, chs-1, Y47H9C.14, Y22D7AL.6, F44E7.4, pph-4.1, psf-3, rpsa-1, W10G11.23, Y17D7C.3,
manf-1, M03C11.3, F25H2.14, Y22D7AL.t4, VW02B12L.2, glp-4, T14B4.3, cox-14, nrde-4, nduc-2, F44B9.11, fbxa-11, Y6B3B.14, tba-2, Y73E7A.6, Y39B6A.43, Y50D4A.1, H37A05.6, T28B4.14, Y41C4A.24, bre-4, Y105C5A.1272, fbxa-3, cyk-3, R148.3,
smu-2, dohh-1, zhit-1, nuo-3, pnn-1, F37A8.1, Y38F2AL.8, fbxc-14, M57.1, inx-22, cap-1, mrpl-47, duo-1, dsb-2, tasp-1, T08D2.9, scyl-1, rpn-8, tmed-1, rpb-8, Y116A8C.50, his-62, F40D4.17, F26H11.4, B0393.15,
pis-1, F27D4.6, dkc-1, K07A1.t1, ddx-46, ZK1307.8, lelo-4, ubh-4, rps-12, ssb-1, Y75B8A.56, WBGene00021577, trm-61A, npp-20, dib-1, Y24D9A.9, pals-16, R05D7.2, act-1, AH9.7, gex-2, Y48A6C.4, C01B10.9, lex-1, ubc-19,
ari-1.4, spdl-1, pqn-87, sre-23, sec-24.1, R11A8.1, memi-1, vars-1, hpo-9, C46F11.4, C24H12.14, smy-2, M03D4.78, rpl-38, sec-16A.1, fbxa-67, 21ur-15491, hcp-1, E01A2.9, iars-1, ZC239.6, cct-7, egg-5, T21B4.18, T22C1.5,
rpl-29, F58D5.t1, sftb-1, cdk-8, C25A11.2, C55B7.11, 21ur-13014, ragc-1, W09C5.3, gly-13, alh-9, dnj-9, moc-3, W10C8.14, mir-1832.2, Y75B8A.39, pges-2, spn-4, T14D7.4, cdk-9, phf-14, C08H9.16, algn-6, C16H3.6, B0250.14,
21ur-13751, nhr-66, ubr-4, 21ur-4586, ttc-7, D2023.10, D2089.8, snpc-3.1, cit-1.1, F42H10.2, srg-36, F44G4.3, popl-1, Y47D3B.14, rom-5, R12C12.7, usp-5, npr-30, T23F6.3, F54G2.1, R07E5.7, gly-7, K02F2.11, W09G12.7, Y65A5A.t4,
Y62F5A.12, ZK370.11, Y42H9AR.1, K03H1.19, 21ur-3824, mrpl-37, Y39B6A.13, pgam-5, C56A3.10, T12B5.16, 21ur-400, C47G2.14, cpn-3, cyn-10, 21ur-5629, pch-2, B0511.12, dnc-1, bltp-3B, acdh-3, swsn-7, Y54E10BR.2, F44E2.7, K08D10.13, rbg-1,
K07E8.13, 21ur-10432, K01G5.11, eef-1G, piga-1, pqn-59, pash-1, R148.4, C33G3.t2, ncap-1, T13C5.6, kin-35, vps-2, F29A7.3, rnh-2, Y41C4A.9, arl-8, dnj-1, 21ur-10547, pus-1, rpl-4, 21ur-4098, pcrg-1, T20B12.3, K01A11.3,
Y106G6D.5, exoc-8, ZK829.7, slc-30A5, klp-13, sqv-1, Y119D3B.12, F01D4.5, 21ur-11462, dlat-2, Y71F9B.21, ril-1, ccdc-12, lin-9, dhs-8, fcd-2, Y54H5A.5, eif-2Balpha, mlc-5, dyf-1, eas-1, cey-4, ndc-80, lig-4, mrpl-1,
lgg-2, sls-2.9, upp-1, ostd-1, clec-50, sar-1, K07A1.19, rpl-41.2, golg-2, F52D10.7, 21ur-2559, R04D3.t2, eif-1, T02E1.9, T28D9.1, C40H1.11, spop-1, pqbp-1.2, coh-4, lhgd-1, ints-8, C06A1.9, K05C4.4, M110.3, hint-3,
rsd-3, exos-2, ssl-1, pdp-1, C27C12.1, Y18H1A.9, skn-1, drh-3, anmt-1, tbc-3, B0491.t2, haf-4, rpl-30, ddb-1, H10E21.1, M02F4.t2, ZK970.10, cdk-1, atp-3, 21ur-3678, aman-2, F21C3.t1, sap-140, atp-4, hyl-1,
ulp-5, rpl-14, 21ur-11138, vha-16, D2024.4, clec-140, rad-51, mans-4, 21ur-14051, F28C1.12, Y59C2A.3, cls-3, unc-112, Y37E11B.16, C55A6.12, T19C3.6, C47E8.4, lin-54, B0523.6, Y17G7B.18, ced-7, pid-5, Y37E11AM.2, F08B6.1, bca-2,
syp-1, gcp-2.1, C16C10.4, lin-49, linc-82, wbp-4, cdk-5, ZC328.5, F10C1.16, R10E11.12, C05H8.4, gon-14, C04E7.t1, Y97E10AM.2, sls-2.4, rps-29, dog-1, M117.12, cyn-15, hpr-9, nhx-8, R10E4.1, 21ur-563, dao-5, F44E5.13,
micu-1, B0205.12, sti-1, eif-3.B, Y48C3A.20, sart-3, ekl-1, trap-4, edc-4, T26A8.6, imp-2, F11H8.6, 21ur-7304, fau-1, spe-39, cyc-1, T04A8.17, T24B8.3, cpt-2, prmt-9, Y71H2AM.6, C27F2.10, mep-1, elpc-1, smc-3,
oxy-5, mob-4, sgt-1, pqn-21, VC5.2, gldr-2, F09E5.3, rplp-0, rad-54.L2, cyp-33C2, ift-139, K12H4.5, hrpk-1, 21ur-15210, kin-10, sek-6, cgh-1, Y37E3.22, sip-1, rpoa-2, eef-1A.2, F47G4.9, pde-12, exo-3, cest-5.1,
21ur-8200, smr-1, F33H2.3, C18D11.3, F31E3.10, C28G1.t1, Y42H9AR.4, rnf-1, T28D6.15, skr-17, rab-11.1, Y53C12A.11, ets-6, npp-24, tufm-2, F46C5.6, ucp-4, C04A11.t1, wip-1, nlp-26, ints-11, ccz-1, Y73B6BL.45, rps-3, nep-26,
pgk-1, immp-1, F44E5.7, ZK1067.10, pigm-1, F54D8.8, cav-2, uvs-1, cdc-14, cox-4, mir-253, F57A10.4, erfa-3, B0212.3, mel-32, pqn-27, egl-45, R11.t3, C41C4.11, 21ur-9313, kin-14, K11H12.13, F15A4.2, mrps-18C, R10E4.11,
pkhm-2, fipr-17, viln-1, C13C4.12, efr-3, Y48B6A.21, ntl-4, rbm-7, W08F4.3, old-1, ZK637.14, Y48G1C.8, Y53F4B.9, ints-5, ttc-5, fipp-1, egl-30, rbg-3, pqn-70, C43G2.30, B0491.t1, mel-28, F55F10.1, tap-1, tiar-2,
F27C1.2, ucr-2.1, Y47H9C.19, enu-3.1, T07H6.t2, H09I01.2, C07H6.2, C14B9.t2, nbet-1, WBGene00010429, ric-8, F38G1.t2, dcr-1, wht-7, Y43F8C.7, snu-23, cdt-2, gid-1, 21ur-9930, D2005.4, cra-1, srx-93, fbxa-146, C07A9.14, ect-2,
F08B6.6, zipt-11, VF23B12L.1, pcaf-1, nse-4, T08B2.4, aly-3, unc-16, nssp-71, 21ur-11261, K09E3.2, ccf-1, tmbi-4, Y97E10AL.4, rod-1, smgl-2, madf-8, lin-3, Y39E4B.17, dpl-1, vrp-1, linc-44, sna-3, npp-13, farl-11,
bet-1, ufc-1, ife-5, cku-80, F40F8.11, nsf-1, M01F1.4, nmt-1, cdc-73, ceh-39, mrpl-45, C34D4.4, Y44A6C.4, mir-8201, efhd-1, Y38F2AR.12, cyn-3, ZK822.8, praf-3, otub-1, malt-1, 21ur-11713, Y53G8AR.1, rsp-6, nstp-5,
hcp-6, F54B11.8, rft-2, lin-44, F25H2.15, nhr-101, tyms-1, dus-2, rbd-1, C15C6.3, dlst-1, twk-2, Y59A8B.24, attf-2, rpl-9, C03A3.2, D1046.t1, copg-1, rab-7, kbp-3, K07D4.2, R04E5.t1, Y48G9A.7, 21ur-15030, Y110A2AL.t1,
ppm-1.D, Y57E12AL.1, F55F3.6, Y39G8B.2, cdk-2, F26E4.16, mrps-17, 21ur-3500, vps-26, mdt-9, F08G2.5, pop-1, F10G7.9, Y4C6B.7, rpl-7, cpz-1, F59A3.7, F36A2.7, cpf-1, crh-1, mir-4932, Y53C10A.6, ubc-20, rab-18, ZK512.2,
B0280.9, ZK632.10, cdk-14, Y38F2AR.3, clic-1, Y6B3B.15, par-2, 21ur-6245, rsp-2, golg-4, F42H10.14, tbck-1, clec-75, C32D5.11, Y51H7BM.2, pstk-1, C29H12.2, dnj-30, clec-53, str-48, imb-1, Y61A9LA.10, 21ur-14821, cct-8, rcq-5,
F47G6.t1, B0336.16, rcor-1, chd-1, mrt-2, ears-2, cdl-1, F20D12.10, nuaf-1, lin-56, apc-11, 21ur-5517, pfd-3, seip-1, Y75B8A.31, mrpl-35, ZK783.8, fbxa-197, W03A5.2, T06G6.15, vha-8, klp-16, bub-1, E02C12.16, T07F8.4,
21ur-5015, 21ur-12841, F54C9.17, C28G1.2, hrpl-1, symk-1, vps-51, tsfm-1, mca-3, mus-101, M04B2.12, F58B3.6, cts-1, T03A1.5, fars-3, C41C4.15, eif-2Bepsilon, D1065.8, abce-1, F27D4.7, F54C9.12, C47G2.4, cids-2, bath-36, calf-1,
metl-6, Y54F10BM.13, C08F11.6, sahd-1, arp-11, vha-9, sgo-1, T02G6.t1, cdgs-1, phf-15, Y40H7A.15, ddx-15, R11A5.6, 21ur-12557, mbtr-1, C33A12.4, polk-1, F02E9.5, Y41E3.7, F39H2.3, R06F6.8, T02B11.8, rcat-1, Y53F4B.54, 21ur-6270,
tbb-1, W04D2.7, mdt-26, Y38F2AL.12, F12F6.17, 21ur-15324, tat-3, F32H2.10, tomm-20, C37H5.15, Y38C1BA.1, smc-6, ZK546.2, lin-61, T11G6.5, Y65A5A.t1, R151.11, abcf-3, K07H8.14, rpn-12, C52E4.14, miro-1, abu-13, mir-4931, sup-35,
fbxa-124, 21ur-8195, mog-5, K08A2.14, mdt-6, mex-6, Y92H12BR.2, gcy-8, Y39A3CL.7, K07C5.2, C49H3.15, C36B1.16, 21ur-4781, itsn-1, gras-1, Y49F6B.2, nanp-1, mcd-1, vps-24, citk-1, srr-10, 21ur-8949, Y54G9A.16, xpo-2, F40F9.15,
21ur-8797, C16A3.14, ZK1098.3, T28F3.5, Y49G5B.5, ztf-18, lin-53, ZK945.12, pfd-5, rfp-1, zipt-2.4, ifg-1, smn-1, 21ur-374, Y32G9A.13, gei-4, F20H11.4, mib-1, T04D3.t4, eco-1, his-67, eor-2, F15D4.5, rps-8, phac-1,
ept-1, C16A3.15, Y110A2AL.17, Y60A3A.11, mrpl-40, pole-4, mccc-1, C09G5.7, cki-2, hlh-17, vps-28, nra-2, ZK512.8, dagl-2, 21ur-14318, plc-4, nyn-1, F52C6.13, tag-30, plk-1, magu-1, Y45F3A.1, linc-27, rpl-3, C36A4.4,
taf-10, R04E5.t5, C33B4.4, R09B3.6, let-711, chch-3, klp-18, klc-1, gmps-1, tbc-20, Y67D2.2, F21D9.1, pcmd-1, madf-11, dock-11, R01H2.8, Y37E11B.6, Y24D9A.10, 21ur-4291, F29B9.11, ztf-7, W04A8.1, prel-3, smg-5, mrpl-34,
Y46G5A.40, F59D12.11, Y54G2A.40, hpo-2, K04D7.17, F12D9.7, W08F4.21, ift-43, R12E2.17, szy-4, lin-23, F26E4.3, ubc-21, tin-13, 2L52.2, cox-7C, hpo-40, rpl-17, Y53F4B.48, 21ur-12807, 21ur-7348, B0334.12, T19A5.13, smg-8, spr-2,
dvc-1, F12D9.5, pes-5, T19C4.16, F25D1.7, ash-2, D1007.3, T03D3.5, W02G9.9, ZC455.t1, bbs-9, spcs-1, C29E4.15, mekk-3, T23F1.t1, Y66D12A.19, F52C9.t1, garr-1, kars-1, bath-38, sqv-4, F18A1.7, pfs-2, T10E9.14, F55A11.10,
F42G8.16, utp-20, R05H5.3, lipt-1, F25H8.2, F55A11.4, ncbp-2, Y38F2AL.11, hsp-90, B0412.6, W06B11.9, ZK550.6, Y53F4B.47, chd-3, mpz-5, rrf-3, F27C1.17, ceh-93, dna-2, F58G1.11, ucr-2.3, B0511.17, hmg-4, Y57A10A.14, C34C12.2,
F54D8.7, ggtb-1, C17G10.14, K01G5.10, ZK40.5, R07H5.13, lsd-1, F59A2.5, mai-2, lev-9, puf-12, Y73B6BL.t1, ndab-1, Y53F4B.11, gyg-2, ZK1248.15, Y57G11C.3, W04B5.3, hmg-20, F09C8.3, F41H10.4, rpl-12, F54D12.13, F26D11.1, syf-3,
F54D5.22, K02A11.11, prpf-4, T08B2.13, 21ur-8911, 21ur-268, Y47G6A.3, F53H4.6, F59A3.14, F33G12.7, btb-9, cnb-1, Y48G10A.1, mrps-7, eif-2D, ints-4, F47D12.9, ztf-3, snr-6, T06D8.11, txbp-3, Y54G11A.2, mys-1, F27C1.16, mtr-4,
his-4, R06C1.4, set-3, spe-6, R07E4.5, rgr-1, fubl-2, ints-6, F45E4.6, D2092.12, Y57G11C.38, acl-6, tmed-3, Y111B2A.25, strl-1, unc-103, F53H1.3, plp-1, eif-3.H, phip-1, F56C3.t1, xol-1, Y37A1B.337, ZK1067.3, C34C12.12,
H14A12.3, Y37A1B.332, tmed-10, pdi-6, Y65B4A.8, glel-1, ctnb-1, C06A1.4, maea-1, phf-10, C16H3.3, F44A2.t1, unc-50, fbf-2, Y76B12C.4, ani-1, dnj-11, C53H9.2, C34C12.9, Y38F2AR.14, C10F3.15, 21ur-2025, meg-3, Y42H9B.7, ctf-4,
ZK795.3, R05F9.9, B0457.17, Y51H7C.7, rbm-3.1, cyn-11, F53H1.4, F09E5.8, Y32G9A.2, H20J04.6, lin-15B, pqn-71, H14E04.2, Y69H2.7, ppm-1.G, T15B7.15, oac-36, Y53G8AM.8, Y116A8A.6, tdpt-1, Y37F4.6, F11C3.1, F40F8.1, Y51H7C.3, W04D2.14,
Y43F8C.9, lbp-6, selt-1.1, R02D3.8, ndua-8, gpr-2, mys-4, T09B9.4, alx-1, rps-17, znf-207, unc-85, B0250.15, K04G7.1, taap-1, F46B6.15, K07E3.1, toc-1, R05G6.5, srx-120, B0285.3, sec-12, cebp-2, K07C5.13, mesp-1,
wdr-48, C27H5.9, 21ur-13816, 21ur-9650, ribo-1, 21ur-1697, spk-1, Y7A9D.t2, W01G7.4, dph-3, C07E3.9, C06A5.3, 21ur-3718, cdt-1, daf-10, sds-22, spe-48, nhr-48, rpl-10L, fbxb-98, bli-4, pbs-2, K09E9.3, nfi-1, rpl-15,
Y37E3.26, 21ur-14129, lmtr-5, F25H2.16, 21ur-8615, T27A3.12, F57B10.17, lotr-1, ndua-5, Y110A2AL.18, mtcu-2, tyr-3, B0205.15, fkb-7, F56D12.11, W06B4.1, R04F11.5, abcf-1, tat-4, mcrs-1, uncp-18, aspm-1, K07D4.1, sdc-1, ZK795.2,
F25B5.6, top-2, C17H12.32, 21ur-10941, gei-14, sec-31, W01B11.1, K05C4.7, trpp-6, F21D5.7, F07F6.2, pdhb-1, aqp-9, isy-1, ZK809.12, C24F3.2, mes-2, 21ur-13673, Y97E10AR.2
